# PTK6 Regulates RHO GTPases RAS GTPase and MAP kinases

Organism: Homo sapiens
Source: miEAA, miRPathDB Reactome mature

microRNAs (21):
hsa-miR-126-3p, hsa-miR-143-3p, hsa-miR-145-5p, hsa-miR-146a-5p, hsa-miR-193a-3p, hsa-miR-200b-3p, hsa-miR-200c-3p, hsa-miR-206, hsa-miR-224-5p, hsa-miR-27a-3p, hsa-miR-31-3p, hsa-miR-31-5p, hsa-miR-320c, hsa-miR-365a-3p, hsa-miR-3678-3p, hsa-miR-4260, hsa-miR-429, hsa-miR-450a-2-3p, hsa-miR-543, hsa-miR-5572, hsa-miR-622
